# HNRNPD

Organism: Homo sapiens
Source: miEAA, miRTarBase mature

microRNAs (26):
hsa-miR-1-3p hsa-miR-1229-3p hsa-miR-141-3p hsa-miR-146b-5p hsa-miR-18a-3p hsa-miR-18b-3p hsa-miR-197-3p hsa-miR-2110 hsa-miR-221-3p hsa-miR-222-3p hsa-miR-3147 hsa-miR-3150a-3p hsa-miR-3613-3p hsa-miR-4425 hsa-miR-4450 hsa-miR-450a-2-3p hsa-miR-548aa hsa-miR-548ap-3p hsa-miR-548as-3p hsa-miR-548at-3p hsa-miR-548ay-3p hsa-miR-548t-3p hsa-miR-6763-5p hsa-miR-6782-3p hsa-miR-6810-5p
hsa-miR-6857-5p
